# proton motive force-driven mitochondrial ATP synthesis

Organism: Homo sapiens
Source: Gene Ontology annotations
Aspect: biological process
Evidence codes: IBA biological aspect of ancestor; IDA direct assay; IEA electronic annotation; IMP mutant phenotype; NAS non-traceable author statement

The chemical reactions and pathways resulting in the formation of ATP driven by transport of protons across a mitochondrial membrane to generate an electrochemical gradient (proton-motive force).

Genes annotated directly (66):
- NDUFA12 (NADH:ubiquinone oxidoreductase subunit A12): involved in, NAS PMID:30030361
- ATP5ME (ATP synthase membrane subunit e): involved in, IDA PMID:12110673; IBA
- MT-ND5 (mitochondrially encoded NADH dehydrogenase 5): involved in, NAS PMID:30030361
- NDUFB5 (NADH:ubiquinone oxidoreductase subunit B5): involved in, NAS PMID:30030361
- SDHD (succinate dehydrogenase complex subunit D): involved in, NAS PMID:30030361
- NDUFA10 (NADH:ubiquinone oxidoreductase subunit A10): involved in, NAS PMID:30030361
- NDUFB7 (NADH:ubiquinone oxidoreductase subunit B7): involved in, NAS PMID:30030361
- NDUFB2 (NADH:ubiquinone oxidoreductase subunit B2): involved in, NAS PMID:30030361
- ATP5F1E (ATP synthase F1 subunit epsilon): involved in, IDA PMID:12110673; IBA
- NDUFA2 (NADH:ubiquinone oxidoreductase subunit A2): involved in, NAS PMID:30030361
- MT-ND4L (mitochondrially encoded NADH 4L dehydrogenase): involved in, NAS PMID:30030361
- NDUFV3 (NADH:ubiquinone oxidoreductase subunit V3): involved in, NAS PMID:30030361
- MT-ND1 (mitochondrially encoded NADH dehydrogenase 1): involved in, NAS PMID:30030361
- MT-ND4 (mitochondrially encoded NADH dehydrogenase 4): involved in, NAS PMID:30030361
- MT-ND2 (mitochondrially encoded NADH dehydrogenase 2): involved in, NAS PMID:30030361
- NDUFV2 (NADH:ubiquinone oxidoreductase core subunit V2): involved in, NAS PMID:30030361
- NDUFS6 (NADH:ubiquinone oxidoreductase subunit S6): involved in, NAS PMID:30030361
- ATP5MG (ATP synthase membrane subunit g): involved in, IDA PMID:12110673; IBA
- ATP5PO (ATP synthase peripheral stalk subunit OSCP): involved in, IMP PMID:15850986; IBA
- NDUFB10 (NADH:ubiquinone oxidoreductase subunit B10): involved in, NAS PMID:30030361
- NDUFS8 (NADH:ubiquinone oxidoreductase core subunit S8): involved in, NAS PMID:30030361
- SDHA (succinate dehydrogenase complex flavoprotein subunit A): involved in, NAS PMID:30030361
- ATP5PB (ATP synthase peripheral stalk-membrane subunit b): involved in, IDA PMID:12110673
- NDUFC1 (NADH:ubiquinone oxidoreductase subunit C1): involved in, NAS PMID:30030361
- MIMS2 (mitochondrial inner membrane structural 2): involved in, IDA PMID:36374104
- ATP5PF (ATP synthase peripheral stalk subunit F6): involved in, IDA PMID:12110673
- MT-ATP8 (mitochondrially encoded ATP synthase 8): involved in, IDA PMID:12110673; IBA
- ATP5PD (ATP synthase peripheral stalk subunit d): involved in, IDA PMID:12110673
- NDUFA3 (NADH:ubiquinone oxidoreductase subunit A3): involved in, NAS PMID:30030361
- ATP5F1EP2 (ATP synthase F1 subunit epsilon pseudogene 2): involved in, IBA
- NDUFA9 (NADH:ubiquinone oxidoreductase subunit A9): involved in, NAS PMID:30030361
- NDUFS7 (NADH:ubiquinone oxidoreductase core subunit S7): involved in, NAS PMID:30030361
- NDUFB8 (NADH:ubiquinone oxidoreductase subunit B8): involved in, NAS PMID:30030361
- NDUFAB1 (NADH:ubiquinone oxidoreductase subunit AB1): involved in, NAS PMID:30030361
- STOML2 (stomatin like 2): involved in, IEA
- NDUFS3 (NADH:ubiquinone oxidoreductase core subunit S3): involved in, NAS PMID:30030361
- ATP5F1A (ATP synthase F1 subunit alpha): involved in, IDA PMID:12110673
- NDUFA1 (NADH:ubiquinone oxidoreductase subunit A1): involved in, NAS PMID:30030361
- MT-ND6 (mitochondrially encoded NADH dehydrogenase 6): involved in, NAS PMID:30030361
- ATP5F1D (ATP synthase F1 subunit delta): involved in, IDA PMID:12110673; NAS PMID:12539966
- SDHC (succinate dehydrogenase complex subunit C): involved in, NAS PMID:30030361
- NDUFB6 (NADH:ubiquinone oxidoreductase subunit B6): involved in, NAS PMID:30030361
- ATP5MGL (ATP synthase membrane subunit g like): involved in, IBA
- NDUFV1 (NADH:ubiquinone oxidoreductase core subunit V1): involved in, NAS PMID:30030361
- NDUFS5 (NADH:ubiquinone oxidoreductase subunit S5): involved in, NAS PMID:30030361
- ATP5MF (ATP synthase membrane subunit f): involved in, IDA PMID:12110673; IBA
- NDUFB4 (NADH:ubiquinone oxidoreductase subunit B4): involved in, NAS PMID:30030361
- NDUFA6 (NADH:ubiquinone oxidoreductase subunit A6): involved in, NAS PMID:30030361
- NDUFB1 (NADH:ubiquinone oxidoreductase subunit B1): involved in, NAS PMID:30030361
- NDUFC2 (NADH:ubiquinone oxidoreductase subunit C2): involved in, NAS PMID:30030361
- NDUFA13 (NADH:ubiquinone oxidoreductase subunit A13): involved in, NAS PMID:30030361
- NDUFB11 (NADH:ubiquinone oxidoreductase subunit B11): involved in, NAS PMID:30030361
- NDUFB9 (NADH:ubiquinone oxidoreductase subunit B9): involved in, NAS PMID:30030361
- NDUFS1 (NADH:ubiquinone oxidoreductase core subunit S1): involved in, NAS PMID:30030361
- SDHB (succinate dehydrogenase complex iron sulfur subunit B): involved in, NAS PMID:30030361
- MT-ND3 (mitochondrially encoded NADH dehydrogenase 3): involved in, NAS PMID:30030361
- ATP5F1B (ATP synthase F1 subunit beta): involved in, IDA PMID:12110673; IBA
- NDUFA7 (NADH:ubiquinone oxidoreductase subunit A7): involved in, NAS PMID:30030361
- NDUFS2 (NADH:ubiquinone oxidoreductase core subunit S2): involved in, NAS PMID:30030361
- NDUFA5 (NADH:ubiquinone oxidoreductase subunit A5): involved in, NAS PMID:30030361
- NDUFA11 (NADH:ubiquinone oxidoreductase subunit A11): involved in, NAS PMID:30030361
- ATP5F1C (ATP synthase F1 subunit gamma): involved in, IDA PMID:12110673
- MT-ATP6 (mitochondrially encoded ATP synthase 6): involved in, IDA PMID:12110673
- NDUFS4 (NADH:ubiquinone oxidoreductase subunit S4): involved in, NAS PMID:30030361
- NDUFB3 (NADH:ubiquinone oxidoreductase subunit B3): involved in, NAS PMID:30030361
- NDUFA8 (NADH:ubiquinone oxidoreductase subunit A8): involved in, NAS PMID:30030361

Complexes and other annotated entities (2):
- Mitochondrial respiratory chain complex I: involved in, NAS PMID:30030361
- Mitochondrial respiratory chain complex II: involved in, NAS PMID:30030361

Identifier: GO:0042776
Parent terms: is a proton motive force-driven ATP synthesis; part of oxidative phosphorylation
